Organism: Drosophila melanogaster
Source: Alliance of Genome Resources curated wild-type expression

Genes expressed here (1):
- Trhn (Tryptophan hydroxylase neuronal): (adult stage, in situ reporter) PMID:27618265

Structure: adult SMPpv2 lineage neuron
Any neuron (FBbt:00005106) that is part of some adult (FBbt:00003004) and develops from some neuroblast CP1 (FBbt:00100608).
Identifier: FBbt:00050114
Synonyms: adult CP1 lineage neuron; adult SMPpv2 lineage neuron
Parent terms: is a adult CNS neuron; is a CP1 lineage neuron; part of adult SMPpv2 lineage clone
